Organism: Arabidopsis thaliana
Source: Gene Ontology annotations
Aspect: molecular function
Evidence codes: IBA biological aspect of ancestor; IEA electronic annotation

Genes annotated directly (1):
- AT3G48380 (Peptidase C78, ubiquitin fold modifier-specific peptidase 1/ 2): enables, IBA; IEA

GO term: deUFMylase activity
A thiol-dependent isopeptidase activity that cleaves UFM1 from a target protein to which it is conjugated.
Identifier: GO:0071567
Synonyms: UFM1 hydrolase activity
Parent terms: is a cysteine-type peptidase activity; is a ubiquitin-like protein peptidase activity
